Organism: Homo sapiens
Source: Harmonizome dataset GO Biological Process Annotations 2023
Set type: biological process
Association: gene-biological process associations from curated gene annotations
Measurement: association by literature curation

Genes (43):
ZNF639, PIK3C2G, EP300, LRRC19, INPP5K, SPRR2A, ST6GALNAC1, PSG1, HPN, PI4KA, TAF11, JUN, SAP30BP, CCL4, HMGA2, CDK9, NAPEPLD, RRP1B, HDAC1, MUC2, RAB29, CCL5, EEA1, CCL3, SAP30,
REST, CX3CR1, SMARCB1, TFAP4, FASN, RAB5A, ROCK2, SMARCA4, CARD9, SNW1, CTDP1, POU2F3, NUCKS1, CCNT1, CHD1, CDC42, LEF1, TARDBP

Gene set: modulation by host of symbiont process
The process in which an organism effects a change in the structure or processes of a symbiont organism. The symbiont is defined as the smaller of the organisms involved in a symbiotic interaction. (Gene Ontology, GO_0051851)
Link: http://amigo.geneontology.org/amigo/term/GO_0051851
